microRNA set: Pdhx
Species: Mus musculus
Database: miEAA, miRTarBase mature

microRNAs (2):
mmu-miR-136-5p mmu-miR-9-5p
